PMC8409086-JEV2-10-e12138-s004.xlsx-HEK sEVs Protein list-HEK Chitosan-sEVs EPHA3
Homo sapiens, Enrichr library Rummagene kinases

Study: PMC8409086
Set type: gene sets mined from supplementary tables of open-access papers
Resource: https://rummagene.com/

Genes (1291):
MCM7, ZC3H13, RANBP3, RPL23, PTP4A2, VDAC1, EEF1B2, DARS1, SMPDL3B, LAMC1, SPECC1L, PGK1, HNRNPA1L2, SRSF5, HMGB1, ANP32D, MIA3, RANBP1, CD47, RFC4, PSMB3, RRM1, SPARCL1, SDCBP, PGRMC1,
NRP2, RTF1, TSPAN6, UBTD2, LIN7A, NRXN1, CD63, DDX21, BTN2A3P, FBLN1, NACA, NCS1, RPL24, CSF1, KRT13, F5, HNRNPCL1, PPM1G, APMAP, RAB5A, H2AC20, PITPNB, ILF2, ADAM10, PIN1,
RAP2A, TUBA1A, PSMD1, EEF1A2, VPS4B, ST8SIA2, CD151, ADAM9, COPS2, SRPX2, CAP1, KRT6C, RPL5, PACSIN2, INPP5A, RBBP5, PSMC1, MYL6, IGF2R, STX4, LDHA, TOP2A, YPEL5, CLIC1, LRRC1,
NPM1, RPS25, INA, NOP2, DHFR2, SF3A2, NLE1, UBE2H, DDX19B, WARS1, RHOA, EEF1E1, MSN, ALDH9A1, RTCB, EDIL3, RAN, CSDE1, HAT1, SLC29A1, MDH1, ULBP2, PSME3, ST13P5, ESD,
CAPZA2, RPL8, FUCA2, MACROH2A2, CLEC11A, SDC4, RPS26, EIF4E, PTPRA, MSH2, WDR1, CAPRIN1, USO1, LAMB1, CLNS1A, MSANTD3-TMEFF1, HNRNPCL4, VAMP3, CLSTN1, GPS1, MVB12A, ST13, PPP6C, ACP1, RAD23B,
WDR26, ANAPC7, NECTIN2, TFRC, NCSTN, TUBB4B, RPL12, PITPNA, DHX9, IPO4, TOR1B, HABP2, POSTN, INSR, MBD3, HSPH1, LGALSL, GAPDHS, MAP2K1, BAIAP2, RBBP4, RPL35A, PSMC6, NTPCR, LYZ,
RUVBL2, SORT1, ACLY, RPS3A, RBX1, RSU1, DYNC1I2, GSN, MTA2, ALDOA, RPS11, PDCD6IP, STX7, CAPZB, ILF3, PSMA6, HSP90AA4P, IPO7, MAPRE1, HNRNPH1, ANXA6, EPB41L2, ACTR2, HYOU1, HBA1,
CPD, ITGA1, RAB35, PLSCR3, PFN1, GAPDH, EIF1AY, AKR1B1, PAF1, SMARCB1, LCAT, MT-CO2, PPIA, SLC12A2, RAP2B, TBCA, DCK, GOLGA7, QDPR, YWHAE, MAGOHB, UBA52, SMARCA5, PMVK, BANF1,
PRPF19, FSCN1, RPS18, APOA1, EEF1A1P5, EIF4G1, PAK2, SYPL1, HSPA1B, PLXNB2, AHNAK, ARRDC1, ANP32CP, PGAM4, RBM39, DLG1, G6PD, ACTR3, SNX18, STOM, TXNDC9, PURA, GTF2A1, FLNA, PSMA1,
RPL7, PAFAH1B1, BCCIP, PRDX4, TP53, SNX6, HRAS, NSUN2, DDX39B, GLOD4, EIF3B, BUB3, NAF1, WDR91, PFAS, DIP2B, CNTN1, LOXL3, PSMD14, SYNCRIP, PRPF31, PAM, AFP, RAB6D, COTL1,
SF3B6, ITIH3, PVR, MARCKSL1, VPS4A, SLIT2, C9, AP3S1, EIF5A, NDRG3, RAB1C, RMDN3, SERPINF1, SUPT5H, MAPK1, GOLIM4, SERPIND1, ACIN1, KIF5B, SIRT1, SF3B3, RPL10A, TRIM28, GPC3, CD99L2,
ST13P4, SF3B4, KPNA2, TP53BP1, TUBB2A, CCT6A, CDK1, DDTL, EIF2S3B, YWHAZ, GNB1, PNP, RPL32, GTF2A2, RDX, AKR1A1, COCH, UBE2M, CNN3, JUP, AK1, KRT14, SLC7A5, RRAS, PGK2,
CBR1, PSMB5, PSMC2, PDIA3, AIMP2, RPL9, DNM1, CCT2, PSMB1, EIF3D, DHX15, GSTO1, C1QL1, PAXIP1, BMP1, CTPS1, NAA10, BTN2A1, HEBP1, DDT, GGCT, CFL1, ENO1, RALA, RAB2B,
PRKDC, H2AC21, RAB1A, SETSIP, XRCC6, ULBP1, PDIA6, GSTM3, ACOT7, APLP2, VWA1, ATP6V1B2, PCSK6, KLC1, MTAP, SKIC8, SEPTIN9, PPP6R3, DDOST, PODXL, PSMD2, FREM2, COPB2, ZC3H18, MCM3,
GNPDA1, PABPC4, H3-3A, EIF5B, FLNB, RAB11B, SULT1A4, CYSTM1, UPF1, NUDC, SHMT1, C4B_2, MDH2, PSMA2, SCARB2, KRT78, COPS6, ENO2, ADAMTS3, ITGA7, DSG1, RCC2, MYH9, GSPT1, ABCF1,
CDH2, RPL22, TMED10, SERPINE2, HSPA4L, AARSD1, DCAF1, MDK, RPSA, EIF4A3, SF3A1, GPC1, BPGM, DYNLL1, ACE, VARS1, U2AF2, TGFBR3, RAB6A, LAMB2, RPS27, PCDH7, TSPAN9, WASF2, PPP5C,
VPS37B, UBE2O, VTI1B, CDK18, USP5, ANP32A, PRPS1, PABPC3, CDK2, PGM1, VAMP7, APEX1, USP14, EIF3A, PPP1CC, RPLP2, TUBB3, VTN, LAMP1, RPLP1, EIF3M, EEF2, NCAN, RANBP9, HINT1,
PRDX5, SCARB1, GDI1, YWHAH, MED11, DPYSL3, CLTC, ACTG1, RPL15, NRP1, CLIP1, SNAP23, RP2, RPLP0P6, SULT1A2, FABP5P3, SNRPB, RAP2C, JAM3, ATP2B1, BAG2, PFN2, PCBP1, CDK11B, CSRP2,
RAC3, MAP1B, BRD2, SLC1A5, CSNK2B, PSMA3, CACNA2D1, COPZ1, PLPBP, WBP2, NRDC, H2AC25, LIN7C, CXADR, SNRPA1, LYN, ELOC, STX2, HPRT1, SNRPD3, RAB4A, AIMP1, DEK, PODXL2, NPTN,
ACAN, CLEC3B, RAP1BL, MAP2K2, MBLAC2, RPL34, ABCE1, PPP4C, UBE2I, ITGA2, CTPS2, GNB4, YARS1, PTMA, SH3GL1, TOP1, RPS8, RAB7A, PKM, ITGAV, ANXA7, EIF4A2, CNRIP1, USP15, RAP1A,
PDCD6, IQGAP1, XYLT1, TPI1, PPP2R1A, TTYH3, SERPINC1, PSMC5, THOC5, CAB39, VIM, YKT6, ETF1, VCAN, APRT, LDHB, YWHAQ, PSAT1, RAB6C, TNC, DNAJB6, LNPEP, CHMP5, IRS4, CD9,
SAR1A, SND1, COL14A1, SNRPD2, TUBA1C, SCAMP3, RPL26, RAB14, TAGLN2, EZR, MOB1B, PRKAR1A, EPB41, CDK11A, SPOCK2, CCBE1, CSNK2A1, DNAJA2, TUBAL3, KRAS, CLUH, OLA1, EIF5AL1, VCL, DPYSL2,
SNRNP40, AGRN, POLR1A, IMPDH2, PCNA, HRNR, CFL2, HDAC1, TKT, UQCRC1, HBA2, IDH1, GABARAPL2, POLR2C, KRT20, CALM3, ARPC1A, APOE, EMILIN2, RPS20, PAFAH1B3, POLR1D, UBE2K, EIF4A1, NCAM1,
CCT4, COPS7A, RALB, GLO1, OTUB1, LAMA1, IGF2BP1, PSMC4, UBE2L5, DDB1, GBA1, HSPG2, NASP, ADGRL2, HINT3, EPHA2, P3H1, MAT2A, H2BC13, NID1, SMARCC2, SART3, DCTN3, KRT2, APOB,
DSTN, DAG1, SVIP, UBE2NL, DR1, ANXA2P2, FKBP15, GGH, STUB1, RPL11, AHSG, XYLT2, AP2S1, ACTR1A, HGFAC, UBA2, SNRNP200, EEF1D, TMED9, ATP5F1A, UCHL1, NHERF1, PSMD11, PDXK, HMGCS1,
GLA, STRAP, RAB11A, DCTN2, RABGGTB, RPS17, RHEB, WDR43, SUMO1, MCM4, BOD1L1, RPL26L1, HTATSF1, NONO, CDC37, ANP32E, COL4A2, SLK, DDX47, PPAT, NRXN3, FKBP1A, NAP1L1, RAC1, RTN4,
ATP1B3, NIBAN2, DHFR, TUBB2B, PLSCR1, ATP5F1B, PRSS23, YWHAB, HSPD1, RFC3, MPST, DRG1, RANBP2, EIF2S1, MPZL1, CCT3, PEF1, AARS1, KDM1A, PDCD5, KRT4, ITGA3, COPS4, IGF1R, ANP32B,
ARHGDIA, ATG3, ITGB5, PSMA7, PLOD1, LRBA, RAB21, PPP2R2A, EIF2B5, RAB13, ATP6AP1, UBE2N, SSBP1, PIP4K2B, COL2A1, H3-5, ITGA4, EIF3C, FASN, TFG, ARL8B, ATP6V1G1, TUBB6, C1QTNF3, UCK2,
YBX1, STMN1, EGFR, IFT27, HSPA4, LGALS3BP, GNAI2, WDR5, PPIB, SSRP1, NAA50, SRSF1, PSMC3, YWHAG, ULBP3, PSMA4, KRT1, RAB23, PEBP1, PPP2CA, EEF1A1, MFGE8, LRRC57, ALCAM, CDC123,
C1QBP, M6PR, GLIPR2, EFNB1, STX12, RPLP0, PTGES3, PIP, RPS7, ITGA6, PCMT1, PPP1CA, PM20D2, GAS1, NTMT1, NDRG1, CAMK2D, ATIC, PARK7, ANXA1, CD82, PDIA4, SSB, EIF2B3, HSP90B2P,
KRT9, LUC7L2, MIF, CDC42, SPOCK1, CASP14, PURB, ASS1, MCAM, U2SURP, FKBP4, HNRNPA1, SRSF7, CRTAP, MOXD1, SLC31A1, KRT77, DDAH1, RPS6, CPVL, POLR2H, MRTO4, KRT16, IGSF8, DDX1,
GC, EIF3I, GSR, MTHFD1, PARP1, COL12A1, ATP1A1, APOM, P4HB, CBX5, NAP1L4, RAB18, SRI, TUBB1, SCPEP1, CCT5, EIF2S3, ADH5, ADSS2, BOLA2B, PTPRZ1, PSMB4, AKR7A3, AP3B1, NDRG2,
NRAS, ABI2, COPS5, ACAT2, KRT17, RUVBL1, GANAB, PTGES3L-AARSD1, CPNE8, TENM3, G3BP1, GNAI1, NPM3, KRT73, CD46, CHMP1A, ATP6AP2, SEPTIN2, ARF4, GNB2, HNRNPUL2, HNRNPK, DRAP1, MACROH2A1, RPS15A,
COL5A1, PYCR3, VAT1, EEF1G, EMILIN3, PGP, CD109, FTL, DNAJC5, RAB5C, LAMA5, DNASE1L1, EGFLAM, XRCC1, CCT7, EIF1AX, PGD, HNRNPR, KHDRBS1, CYRIB, TGFBI, OS9, PPP1CB, RBBP7, CPNE1,
IGSF10, PHGDH, PABPC1, TCOF1, NAXE, EIF3F, SET, TUBB, LPL, SLC38A1, C4A, GSTP1, XRCC5, HNRNPU, MAPRE2, FERMT3, EIF3E, SNRPD1, RPL14, AHCYL1, FKBP3, PLS3, PPA1, PIP4K2C, EFTUD2,
ITGA5, RPS4X, ARCN1, VPS28, RAB5B, GALK1, CHMP4BP1, AKR7A2, GNL1, HNRNPM, FKBP1C, PCOLCE2, TUBA4A, NME1, HNRNPC, SULT1A1, RPA2, LMAN2, GRB2, DCTN1, HSP90AB1, MRI1, TMEFF1, GAPVD1, HNRNPA1L3,
CLU, PRKAR2A, PPP1R7, EIF3H, VCP, CD55, BLMH, PELP1, PSMD7, APP, COL9A1, SRPX, GSTM2, EIF3K, CPXM1, TPP2, EPHA7, VTA1, SNRPB2, NOLC1, SRSF6, TUBG1, BGN, CANX, NUDT5,
PSMD13, TALDO1, MCM6, GART, RACGAP1, CD2AP, STX3, ENO3, NME1-NME2, LAS1L, HAPLN3, CRYZ, PHB1, RPA1, PCSK5, RPL27, UBR5, SNRPA, SSR1, THBS4, PTK7, KPNB1, CD81, SYNGR2, RPS21,
PRPSAP2, GRWD1, DNAJC7, ARL15, GNG12, HSP90AB3P, SCRIB, FABP5, PLG, PGAM1, MAGED2, RPL7A, RPS16, PSMB2, GPC2, GNA13, APOC1, NUCLEOLIN, CHMP4B, RAB10, UBTD1, CCAR2, LOXL2, NHSL3, TBCB,
EPRS1, ARPC3, PRDX6, DCTN5, C4B, PTGFRN, BCAP31, CIB1, BASP1, CD276, NOTCH2, UBA3, GPM6A, ACTL6A, WDR82, AP1M1, COPS3, ACTN4, RHOB, ALDH7A1, GPC6, EIF3L, ANAPC10, IPO5, ITIH2,
DSG2, WDR77, TUBB4A, UBE2L3, COPS8, SNAP29, SUB1, LAP3, KIAA1549, CACNA2D2, XPNPEP1, C3, REPS1, POLR1C, CTNNA1, ACSL4, BZW1, CEP55, RPS23, MARCKS, ARIH1, ITIH4, RPL17, STAT1, HSPA2,
FTSJ3, SYNGR1, G3BP2, RPS2, PSMA5, AKR7L, MED20, STIP1, FMOD, MAPK3, RPS3, SGTA, ITGB1, CSK, CERT1, OGN, SUPT16H, ANXA5, CCT8, KRT5, UXS1, MYL12A, PSMB6, PRKCSH, GNAS,
DDX3X, FARSA, NAPA, KRT10, SLC3A2, PSMB7, CD59, ANTXR2, DSP, EDC4, RAB31, PTX3, GNG5B, SULF2, S100A8, ECE1, VPS29, AAMP, NANS, LEO1, EIF6, UBE2E1, CPE, RBM17, ENPP1,
RCC1, EIF3CL, VPS35, ANXA2, TLN1, ANXA11, NRBP1, EXOSC4, PCBP2, AZGP1, NEFM, SEC22B, KCTD12, H2AZ2, HEXB, DDAH2, AKAP12, SULT1A3, HSP90B1, ATP1B1, MCM2, PRPS2, LAMA4, CAD, IGSF3,
GPHN, ATP6V0D1, RPS26P11, PWP1, SNX2, CLIC4, UROD, PPID, HDAC3, FNDC1, HDAC2, NME2P1, GID8, PRMT1, PZP, H1-2, LRP1, CTSD, TPM3, TXN, NUDT21, DYNC1H1, RHOC, POLR2E, RPL18A,
CHORDC1, CKB, RHOG, SLC16A1, RPL13, NME2, BTN2A2, ARL2, SRC, RAB3C, PGLS, RPL30, SF3A3, DBN1, NAA15, TRAPPC3, NDNF, THBS1, MED4, CDK4, BSG, CEP290, CSPG4, STC2, FN1,
ARF6, EIF5, AHCY, MVB12B, MYL12B, PA2G4, CHST3, GNPNAT1, UBXN7, KRT6B, CDK5, SUSD5, RPL18, PTPRF, COL18A1, RAB22A, EIF3G, DLG3, PRMT5, GFUS, GDI2, BOLA2, EHD4, SLC39A10, PRPF8,
AP3M1, ACTA1, GPI, HTRA1, COL4A5, NID2, STAU1, TPM4, CSNK2A3, RANGAP1, RPSA2, PDCD10, A2M, TSG101, YES1, NAPG, RACK1, GNG5, F11R, GNAO1, DYNC1LI1, GARS1, EPS15, BRK1, UBA1,
CALR, F2, RAP1B, PHB2, HSPA8, NSF, HSP90AA1, RPS12, AHSA1, KRT6A, DNMT1, LYPLA1, ST8SIA4, MYG1, ESF1, RRAS2, SERPINH1, MEAK7, TNPO1, HUWE1, F10, RAB8A, SRM, SHISA2, PSMD8,
GLRX3, SERPINI1, RAB6B, GNAI3, UBE2V2, FTH1, RAB1B, TCP1, ANXA4, PRDX2, ATP6V1A, PSME1, CACYBP, ARF3, SRP14, BROX, SPOCK3, HSPE1, SNRPE, SEC13, PRDX1, SAFB, EPB41L3, HSPA5, CCAR1,
PRKAG1, SDC2, NPEPPS, TLL2, MFAP4, OCLN, SORD, SRSF2, RPL28, ACTB, SMYD5, SNX3, CNP, ADK, COPS7B, GPC4, SPAG9, RPS5, CADM1, CAND1, DDX17, KPNA3, CHD4, SDK2, CPNE3,
MBTPS1, PYGL, MAD2L1, RFTN1, HS3ST3A1, ARF5, SRRT, WTAP, HAPLN1, MITD1, DNAJA1, KRT80, PAICS, HNRNPCL2, CAPZA1, COPA
